Organism: Homo sapiens
Source: miEAA, MirGeneDB node locus precursor

microRNAs (3):
hsa-mir-186, hsa-mir-873, hsa-mir-590

microRNA set: Mammalia
